GOBP_INTRACELLULAR_STEROL_TRANSPORT
Homo sapiens, MSigDB 2026.2.Hs, GO biological process

intracellular sterol transport

Exact source: GO:0032366

Members (40):
ABCA1 ABCA2 ABCG1 ANXA2 ARL8B ARV1 CES1 DCTN1 GRAMD1A GRAMD1B GRAMD1C LDLR LDLRAP1 MIR17 MIR185 MIR27B NPC1 NPC2 NUS1 OSBP OSBPL1A OSBPL2 PCSK9 PIP4K2A RAB7A
RELCH RILP SCP2 SERAC1 STAR STARD4 SYT7 TMEM97 TPCN2 TSPO2 VPS4A VPS51 VPS52 VPS53 VPS54
